Organism: Homo sapiens
Source: Harmonizome dataset HMDB Metabolites of Enzymes
Set type: metabolite
Association: protein-metabolite associations by manual literature curation
Measurement: association by literature curation

Genes (34):
- APOA1 (apolipoprotein A1)
- APOA4 (apolipoprotein A4)
- APOA5 (apolipoprotein A5)
- APOB (apolipoprotein B)
- APOC3 (apolipoprotein C3)
- APOE (apolipoprotein E)
- CD36 (CD36 molecule (CD36 blood group))
- CEL (carboxyl ester lipase)
- CES1 (carboxylesterase 1)
- CETP (cholesteryl ester transfer protein)
- CPT1A (carnitine palmitoyltransferase 1A)
- CPT1B (carnitine palmitoyltransferase 1B)
- CPT2 (carnitine palmitoyltransferase 2)
- DGAT1 (diacylglycerol O-acyltransferase 1)
- DGAT2 (diacylglycerol O-acyltransferase 2)
- LIPA (lipase A, lysosomal acid type)
- LIPC (lipase C, hepatic type)
- LIPE (lipase E, hormone sensitive type)
- LIPF (lipase F, gastric type)
- LIPG (lipase G, endothelial type)
- LPL (lipoprotein lipase)
- MGLL (monoglyceride lipase)
- MOGAT1 (monoacylglycerol O-acyltransferase 1)
- MOGAT2 (monoacylglycerol O-acyltransferase 2)
- MOGAT3 (monoacylglycerol O-acyltransferase 3)
- MTTP (microsomal triglyceride transfer protein)
- P4HB (prolyl 4-hydroxylase subunit beta)
- PLB1 (phospholipase B1)
- PNLIP (pancreatic lipase)
- PNLIPRP1 (pancreatic lipase related protein 1)
- PNLIPRP2 (pancreatic lipase related protein 2 (gene/pseudogene))
- PNPLA3 (patatin like domain 3, 1-acylglycerol-3-phosphate O-acyltransferase)
- PNPLA4 (patatin like domain 4, phospholipase and triacylglycerol lipase)
- SLC27A1 (solute carrier family 27 member 1)

Set: TG(22:2(13Z,16Z)/20:4(8Z,11Z,14Z,17Z)/18:3(9Z,12Z,15Z))
Link: http://www.hmdb.ca/metabolites/HMDB54594
